# usp18

Organism: Homo sapiens
Source: Harmonizome dataset GeneRIF Biological Term Annotations
Set type: biological term
Association: gene-biological term associations from literature-supported statements describing functions of genes
Measurement: association by literature curation

ubiquitin specific peptidase 18. The protein encoded by this gene belongs to the ubiquitin-specific proteases (UBP) family of enzymes that cleave ubiquitin from ubiquitinated protein substrates. It is highly expressed in liver and thymus, and is localized to the nucleus. This protein efficiently cleaves only ISG15 (a ubiquitin-like protein) fusions, and deletion of this gene in mice results in a massive increase of ISG15 conjugates in tissues, indicating that this protein is a major ISG15-specific protease. Mice lacking this gene are also hypersensitive to interferon, suggesting a function of this protein in downregulating interferon responses, independent of its isopeptidase activity towards ISG15. [provided by RefSeq, Sep 2011] (NCBI Entrez Gene Database, 11274)

Genes (3):
TAB1, USP18, EGFR
